Organism: Homo sapiens
Source: Harmonizome dataset TISSUES Curated Tissue Protein Expression Evidence Scores
Set type: tissue
Association: protein-tissue associations by integrating evidence from manual literature curation
Measurement: association by literature curation

Genes (1630):
C1orf56, ALG5, ATAD1, SPHK2, ESRP2, VWF, BPIFA1, SLC66A1, CPSF3, RORA, KCNJ2, TMEM168, TGFB3, PPP2CB, FKBP15, ADGRE5, PRELID2, STX4, TLL1, ANXA2, COL4A3, BCO1, MSLN, ABCB6, ZNF770,
RNF19A, COP1, CCDC40, ZNF672, HAUS4, PTPMT1, ACP3, VIPR1, NOTCH1, TPD52L1, TRA2A, KIAA1217, ISYNA1, NEDD4L, ZFR, TFDP3, GCNT2, TMEM68, ACADS, CD109, AKR1C2, NOC3L, RPS19, ATP13A1, LIG3,
KRT80, URI1, BIRC5, TCAP, COPRS, FERMT1, RPS8, UBC, ZNF396, LZTR1, AIG1, HS3ST1, PRSS1, SLC9A6, TRPC4AP, ITGA10, INTS8, DNAJA3, EPHB2, ING1, HSPD1, PUS7L, ZNF664, ATG9A, CARMIL1,
SLC45A3, PRSS8, EPCAM, KMT2A, ATP1A1, PUDP, GPX2, TOB1, CEP85L, ICE2, LASP1, PSMD3, ESYT1, ZSCAN32, ZNF335, FADS2, PLAAT2, SCNN1D, ANXA7, CXCR3, DCAF12, MPHOSPH10, DDOST, ATP6V1F, GEMIN8,
RBCK1, DGCR8, DCBLD2, HGD, ZNF143, NICN1, PKP4, LGALS3, CAVIN3, CADPS2, SNX14, NOB1, ABCB5, TP63, ZNF345, RPS29, CDH5, DNAH3, PGAM2, MED29, MAPK3, EIF3E, MYO7A, SINHCAF, PFKFB3,
PARP16, MAPK8IP2, RPS17, WWOX, UGT2A1, MTARC2, LGALS1, PPAT, GALNT2, NIN, SLC23A2, TRMT112, COMMD4, PSMC1, SCFD2, SLC6A6, SLC25A45, TMEM147, PSMC4, CTC1, MED15, DDX39B, ACE, ERGIC2, GGT1,
CLIC5, MAP7D3, LZTS2, RPL9, CSGALNACT2, PLK4, SLC48A1, TPX2, NUB1, BMAL2, TPH1, TOR3A, P4HA3, RAN, PFN2, CAV2, MMP17, FLNB, RPL37A, NBL1, DNAH9, TERF2, DHX33, RNF144B, PPIP5K1,
SERBP1, TPD52, COL28A1, ZRSR2, GALNT6, PA2G4, CALML5, DGAT2, MMP13, HAS3, CARS2, PSD3, SSR3, RPS26, ASPH, ZNF510, PDE5A, CNKSR1, PLXNB1, CTAG2, ZNF577, GOLGB1, FOSL1, DNAJC13, DISP1,
SULT1A1, PRMT8, ZNF385A, SIKE1, HHIP, S100A12, RPS11, CELA2A, ZNF621, ANTXR1, JAG1, CTSZ, CSF1, ANTXR2, TBX3, NR4A1, RHCG, ZNF385B, RPP30, PIN4, GLS2, WWC2, PPP2R5C, CENPE, IKBKG,
SLC38A2, EDNRB, ARHGEF28, PEDS1-UBE2V1, CTNNAL1, RAP1B, RNF8, TNFRSF25, MYL2, DUSP23, TRAF4, NENF, KLK7, SCD5, GOLGA2, ERN1, UBE3B, ST14, DNAH11, SRXN1, CEP85, TP53, VCPKMT, ZG16, YKT6,
ECD, SARNP, ICAM2, EIF5A, ZNF397, CACYBP, AHNAK2, PYGB, POTEF, XPA, DEAF1, CCNO, GRINA, ARMC10, RPS3, NOX1, ADD2, DSG4, PSMA1, EIF6, ITPRID2, WFDC1, ASXL1, NDUFB9, CCDC167,
PCSK2, TNFRSF10D, FSCN3, MYH4, OAS3, ZNF574, LDHB, BRAP, MSL3, TP53BP2, ATP6AP2, ATP9A, FN1, HMMR, RPS20, TFAM, BMPR1B, IQCB1, AEBP1, KIF22, TIMP3, PPP3CC, TUBB, SLC25A29, BAG1,
CLCN3, TPM2, MICALL1, RTCB, COX7A2L, TESC, ALS2CL, HECTD3, FNDC3B, PFDN2, WWP1, USP15, S100A2, STOX1, UBE2E2, HERPUD2, SLC13A4, ZMYND19, NLRP2, DDB2, SMOX, PTGDS, SNAI2, DDX21, GNS,
PTP4A1, BRAF, TRPS1, ABCF1, MPPE1, SIRT1, TXNDC17, IL13RA1, MTDH, ENAH, PAX4, ABCA10, CFLAR, PFKP, STEAP3, RANGRF, ADRA1A, CHEK1, GCC2, KIF18A, SPMIP8, LARP1, HLF, LAMC1, PPIB,
CTNNA1, TPM1, DUOXA1, SLC46A3, DIP2A, PIH1D1, INF2, CCNT1, ZNHIT3, KPNB1, SCAPER, PTGS2, RPL29, CBFA2T3, OTUD7B, RBBP6, HCFC1, C18orf32, ZNF134, FBXO45, DEFB103B, NT5C3A, TAPBP, HAX1, VPS13C,
TCF7L2, PUS10, SRSF1, SHISA3, OTOGL, ZBTB8A, C5orf46, OGFOD3, RAB37, MFAP2, ZNF142, ZNF513, TUBG1, GRK5, CHMP4A, ABHD17A, FOXH1, EPHA2, SAXO6, DEFB103A, RPL35, MUC21, MICAL2, FAM76B, NCOA4,
CANT1, DPP8, NPAS1, RASL12, VCL, HSPA5, SPINK5, LCP1, PTPN14, IL11, CASP8AP2, CCKBR, ADAM8, TFAP2B, SEMA6B, USP48, ARHGEF10, TMEM126A, CTSO, HDGF, SYCP1, TSEN34, RIOK2, GREB1, KTN1,
MAGEC2, GBA1, FKBP8, NKX3-1, STARD3, LMBR1, KYNU, SPEF2, CYP4F22, UGT2B17, PSMD6, EMC10, CD274, PLAAT4, CCL23, ATG4A, PRPF3, POU5F1B, USH1C, LSM4, MYCT1, MTHFD1L, MTMR10, PRMT5, ZNF638,
CEP170B, BAZ2B, TMCO1, HEATR6, BPHL, CAMK2B, KCNMA1, LRRC47, IRAK2, ZCCHC3, PLAAT3, RPL28, AKAP14, TMTC4, CDCA8, NOXA1, LIMS1, PEDS1, PCM1, CLTB, RB1, HLA-E, CMPK2, SFN, BPIFB1,
MBD1, SNRPD2, PXYLP1, TFF1, SOD2, AUNIP, FAM24B, PTBP1, ZDHHC7, BLVRA, ANK3, NCOR2, MUC5B, CTNNB1, DIAPH3, GABRB2, STK4, TNKS2, TAF5, PAXIP1, TMEM135, TRIP10, JTB, C1orf116, CXCL5,
CDC37L1, APOL2, DPY19L3, KANSL1L, P2RY2, ZNF133, INO80C, ITGA2, ANLN, APEX1, DNAJC25, B3GALT5, KANSL1, KLK2, CARHSP1, ADCK5, ANAPC5, SRSF11, G2E3, INO80D, BCAP29, RASSF6, NDUFA13, LCN1, SCARF1,
SPC25, SCARB1, RAB6A, MVK, OSGEP, GNAQ, REV1, RRM1, NAA38, QARS, PTEN, DHX15, ATAD3A, OTULIN, IFNGR1, TBXA2R, HNRNPC, PDSS1, RPL7, PDK2, BOD1L1, TACC2, CLDN2, ACSS3, ABCA5,
INPP4B, SUPT20H, FGD6, PIGB, RMND1, ZNF567, PNMA1, MET, LRRC59, IMMT, CAP2, WNK1, SLC3A2, ARHGEF26, LONRF1, SH3YL1, ZNF626, PRRC2B, RPE65, HMGA2, ZNF385D, TP53I3, NSUN3, KGD4, RBM48,
PIAS3, SPNS1, DIAPH1, ADRA1D, NEK1, ZNF692, LUM, RABIF, RIC3, ZNF136, ITGAV, RHOA, GBP3, DDI2, ZBED8L, SLC25A38, SUMF2, ZNF141, VTCN1, VDR, VCPIP1, ZBTB14, LDHA, PQBP1, DNAJA2,
SLC10A7, STK3, UBE2K, RNF14, MFSD2A, BLTP2, NONO, PCGF5, ZNF814, RUVBL1, CASC3, FGF8, IGF2BP2, SULF1, DAZAP1, RPA1, SCYL2, CS, C14orf93, DGAT2L6, MTREX, CMAS, LMF1, TNFAIP1, TXNRD1,
NRG1, TLR5, P2RX2, NUDT6, KCNA5, ATP1B2, METTL17, GNAL, CTRB1, KRAS, GABBR1, HPSE2, EPS8L2, CHST1, KCNS3, FADS1, RUSF1, SMAD7, EBPL, ZNHIT6, SLC4A7, SLC44A4, LCP2, PPP4C, KIAA0586,
COX20, ZGLP1, AKTIP, KLK10, STK11IP, ZNF140, SLC25A27, ODF2L, SLC44A2, YTHDF2, GAPT, SLC12A8, FIBP, PRXL2B, CHD7, RPAP1, DNAJC25-GNG10, NET1, RHEB, WDR83OS, FOSL2, CST6, PMPCA, ADRB2, MAP3K9,
ECH1, TSC2, VWA1, DNAH8, IKZF5, SMN1, AARS1, RETSAT, ITGA4, FGF2, TMEM161A, ZNF419, CCDC136, PHETA1, TNFAIP2, CTSE, ZBTB35, PDCD11, FGFR3, QTGAL, EEF1G, LHFPL6, ZNF202, INSIG1, ZNF519,
ZMYND8, KAT7, UHRF1, SCARB2, CGAS, CBLC, ZNF416, MANEAL, ALDH3B1, CKS1B, MARVELD3, ANKRD6, DTL, RRP7A, EPAS1, GIMAP2, SESN2, RARB, ASH1L, RBPMS2, USP47, DMPK, TRPV4, MYO5C, SUCLA2,
APCDD1, RASD2, ZFYVE26, PPA2, SYBU, RPS16, PARD3, TRIM24, SNRNP70, HSP90AA1, UBAC1, CUL1, DGKZ, RLN2, THEMIS2, RPS27A, ACBD4, RANBP9, CENPF, PAFAH2, BFAR, GNPDA2, MAML2, DHRS9, RXRB,
MEAK7, CXCL14, NPR3, CLCN2, MKS1, ARHGAP27, RXFP4, GPR157, UBE2R2, ETNK2, DDX31, APBB2, PHF19, RHBDF2, KCNJ6, KRABD4, RAI14, NELFA, PCIF1, ADAMTS1, TP73, DRG1, CLCN5, SOX11, RBPJ,
TLR2, CHRM5, SIRT5, TYW1B, MAPK14, BRI3, RPL17, MRTFA, SPECC1L, DNAH7, CES2, ZRANB1, GABPB1, ATRIP, IFIT1, SFXN4, ZBTB46, CLDN7, MRPS18A, YWHAG, LIMK2, CWC22, CFAP45, PRPS2, ATP1B1,
PIK3C2G, ZC3H14, MLLT10, IWS1, RLN1, TOMM6, USP7, CCAR1, KPNA1, MAP3K8, HSD17B13, ARG2, SUMF1, CDH17, SERPINB5, GADD45A, ABHD6, YWHAQ, ECI2, RPS12, MAZ, SELE, OTOG, DNAH6, HDDC2,
TMPRSS2, PEPD, MARS1, NDOR1, ABLIM3, CNOT7, CLTC, UTP6, AKT2, CCDC134, ANGPTL4, OGDH, GPR35, WNT7B, SCNN1B, SCAMP1, NDUFA3, GID8, ASMTL, RABEP1, CCT3, EIF3M, PDIA3, KLHL21, KARS1,
TBC1D8B, DNAJC11, NDUFAF7, LIMA1, HSD17B2, TRIM45, TRAF3IP3, RNGTT, LGTN, ACTBL2, MC1R, LMAN1, SMAD2, CWF19L2, SNN, PEX19, LIPG, CD164, AKR1C3, MYLK, EMCN, GRTP1, PCYOX1, RDH11, ATP2C2,
ACTG2, NOD1, ELOVL7, ZNF324B, IL33, CTSL, CLCN4, UMPS, FAM162A, UBE3A, CPN2, TMEM156, TWF1, NDRG1, CACTIN, CTSF, ARNT, ASNSD1, PSMA6, TMEM176A, SEC11A, ITGB5, GPS1, FBXO9, HSD17B6,
PLEKHB1, ARHGEF5, TSR1, SAMD9, C1orf159, ROCK1, HERPUD1, YIPF2, TMEM184A, DNM1L, GAPDH, CDC5L, GOLGA3, ZNF300, ATP5MK, RAB27B, LPCAT2, DDR1, P3H1, RPS15A, NSUN5, PRNP, AZGP1, COA7, KIF16B,
ARL4A, TMEM139, VANGL1, ANGPT2, ESR2, NEDD9, AP5M1, P3H4, PI15, TXN, RER1, INTS3, SMIM14, THAP12, PTX3, CGN, ZNF512, IDS, SERPINB3, MAP7D1, TESK1, RIMBP2, COA4, RPGRIP1L, NDST1,
RPLP2, GRIPAP1, NUDT16L1, ARHGEF12, TGM4, LYSMD3, WRAP73, HMGB1, NCF2, PTOV1, PDHA1, HDHD5, NOX5, HSPB1, F3, VIM, FASTKD4, FCER1A, CRTC3, CEACAM1, SORBS2, CHD9, ABHD2, KIF14, BLID,
FADD, VMA12, LRP12, CCN4, CALML4, DNAAF19, PGR, CCDC6, VPS54, ADAM15, RNF125, NTRK1, PSMC5, CMTM6, CRYAB, HNRNPL, STK26, COQ2, WDR77, TECR, CA9, PARS2, LGALS9, SEMG1, RPL3,
AURKAIP1, GOLPH3, YIPF5, PTK6, TFAP2C, KRT7, TSPAN31, ALKBH4, CDK5RAP3, GPSM1, SACK1H, ATOH8, GP1BA, RSRC1, ASPM, RC3H2, MAP1LC3B, LZTFL1, TMEM182, GNL2, FNBP1L, MSMP, CES4A, MPZL2, ZNF138,
LNX1, ERMP1, NUGGC, MRPL22, LTF, CYFIP1, NR5A2, GRB7, PMCH, SUPT4H1, GLT8D2, KLK3, UTP15, ORAI1, ZNF211, SMAD3, ZFPM2, CCNG1, CAPZA2, CCT8, MUC6, ZNF18, SMCO3, PLXDC1, DCUN1D1,
RNF43, TNFRSF14, LEPROT, SP100, EBAG9, BMX, S100A11, GSTO2, OR51E1, CUL2, PRAC1, IKBIP, MMRN1, AQP1, TADA1, NPIPB3, VARS1, ZNF155, FAM120C, ZFHX3, RPL21, FOLH1, CASZ1, KCNN4, MDM4,
MCM10, SRPRB, PGAM1, SLC24A5, NUTM1, TYMS, GABRA5, CDK1, MESD, SUGT1, HBS1L, PGK1, RNASEK, PIGT, GON4L, KCNIP2, SLC38A4, ZNF768, SOX12, PHLDB2, C11orf52, CDH26, FUT3, TMEM63B, VPS35,
GLIPR2, KDM5B, THBS1, HDAC10, KCNS1, ZNF132, SLC22A9, CTSB, EREG, DOCK5, SH2B1, RHBDL2, COG2, SUSD2, KLK11, RBM25, SNCG, TRPM8, TGFBR1, BSPRY, SECISBP2L, MYL12B, CHD1L, BCL9L, DGKE,
GCC1, H2BC17, KRT81, SDF4, CAD, ETAA1, NOTUM, AP3M1, IFT88, NPPA, GUF1, CAMK2D, CRELD2, HPGD, TMEM53, ERH, NELFE, UBA52, SLBP, S100A4, CEP290, LGALS8, S1PR1, ENTREP2, ZNF154,
RBM44, CINP, RAE1, AIF1, STC2, SLA2, SLCO2A1, NAA15, RPL5, CHRFAM7A, ZNF608, KCNAB2, GTF3C3, TPP2, RPS28, STEAP2, IL17RE, SLC2A5, HLA-DQB2, MTBP, CPT1C, RHNO1, SHARPIN, SLC2A4RG, UBE2E3,
NOL9, ENPP3, ZNF552, ITPA, PACSIN3, RPS6, FOXM1, CNPY2, DNAH1, KLC4, NOTCH2, AXIN1, MAP3K10, ATP7A, AR, PPP2R3C, ABCG2, PIP, POLI, SCAF11, CLNS1A, FBXO11, HIF1AN, AZI2, GRHL3,
HEXIM2, NIP7, ERBB4, CLDN5, TMPRSS4, UBE2S, ZNF207, HTR1A, DEPDC1B, EIF3A, PEX1, PCDHB13, MUC4, SLC26A2, OSER1, HERC6, ACSL5, ACTN4, A2M, ALKBH5, HNRNPK, RFC1, FTH1, MFGE8, UBR4,
HIVEP2, FOCAD, STYX, DHRS2, PTPN13, LSP1, NCOA1, MSMB, AVPR2, EXOSC2, TSHR, KPNA7, G3BP1, OTUD4, CCT7, ANKRD23, PEF1, B3GALT1, IGF2BP3, TMEM11, RIPK2, GFER, DUS2, TARS1, CPNE4,
LIG4, GLP1R, DCAF1, ACTA1, ABCE1, WDR5, GAL3ST1, TNRC18, TUFT1, KPNA2, SCARF2, EGLN2, PCSK6, SAFB, ZNF580, MUCL1, TEX10, EYA4, FBN2, APOF, ATF5, CHRNA7, URGCP, HDLBP, PYROXD1,
ALAS1, ILDR1, ZNF135, APOL3, MAPK7, SLC23A1, RIPK3, PPY, PTN, CHST2, PLOD2, MAP4, KLHDC2, DCAF11, ANKMY2, RAB13, PPHLN1, SIGMAR1, RET, FBLIM1, CD47, PPP1CB, HNMT, RYR3, CRMP1,
PPM1M, SP8, ZBTB7A, SKIL, TMEM254, SFXN1, ADHFE1, SMAD1, TMEM71, ERLIN2, WDR26, CBFA2T2, BRD4, TFR2, GYG2, ORMDL2, FCGBP, PDE11A, PNRC2, NACA, ZNF71, CNIH1, NUBPL, MT1H, CALCR,
BTF3, DEPDC1, COX7A2, TGM2, IGHMBP2, DNAJB6, H1-2, BCAR1, PPP2R5A, GZF1, PON3, SEL1L3, VCAM1, ETV5, OR51E2, PLA2G2A, RAMAC, CELA3A, PTPRG, ODR4, TYW1, RPS6KA2, TFAP2A, ANPEP, NDUFV3,
NTF4, STK11, MAGED2, PDE4D, ACT, AGRN, HBP1, TMEM204, AMDHD1, SLC38A5, EHD4, B4GALT5, RBM28, RPL13, SYNE4, KCNB1, HOXB13, MFSD1, RCAN3, BCR, POGLUT2, CEP162, MRRF, PROCR, RNF128,
HAUS3, CA12, EIF4E2, DNAH10, NFIB, RPL31, ZBTB10, ARHGAP35, IRX4, MYO10, C9orf78, IGBP1, SF3A3, ZBTB17, ATIC, CLCN7, PHF11, KLHL12, OXSM, TGOLN2, SRSF7, ERBB2, CRTC1, WBP1L, LYSMD4,
MED20, ADGRG1, MAD2L1, WASHC3, PSMB5, CDC40, MCAM, KRIT1, ANO4, PTPRN, CRISPLD1, DNAJB12, ST13, RANBP1, FBXO30, NIBAN1, PPP1R18, ABHD17AP1, ESR1, NUPR1, SLC11A2, CENPP, FKBP4, VPS37A, CFAP298,
EPHX2, HAVCR2, FUT6, SLC39A2, S100Z, ZNF407, RPL41, ADAMTSL1, TRPM4, VHL, IFITM3, TPM3, SCAP, PPT1, CD44, IFI27L2, TAOK2, RGS12, UBA3, TRMT10C, CDC20, CSTF3, GCKR, AGBL1, FHOD1,
RARRES2, TNFRSF6B, YPEL3, ODAM, SMN2, RNF31, DDX52, HUNK, UBB, SMIM7, ANXA13, ENTPD4, TGFB1, LMNA, RABEP2, GALNT11, SCNN1A, PDE9A, PTP4A2, BARD1, TPTE, SH2D2A, MRPL50, MIOS, DGKD,
RBM5, POMGNT1, ACIN1, KRT16, FAM174C, POTED, CHP2, MRPL49, CLCN6, SH2D4A, NUP107, ZNF322, SIAH1, HINT1, UAP1, TPT1, COX17, TMEM259, KCNMB2, LCK, ZNF137P, EIF2B3, TSC22D3, CTRB2, STIP1,
DTD1, KLF11, SRP14, HIF1A, MUC1, EYA2, SLC16A10, HRH1, ECE1, HSPBAP1, PDLIM7, SPINT2, ZKSCAN1, ELMO2, LGALS4, GATA2, ARHGAP44, MAPK8IP1, IL13RA2, OGT, TPI1, ENGASE, MB21D2, MAD2L1P1, TYMP,
TRAPPC11, RBM15, RRM2, TPR, ZC4H2, ARL1, IFT46, TAF1, NRF1, HOXB7, EVPL, RIPK1, MED6, CHAF1A, TASP1, ADAM9, PHC2, SEL1L2, JAM2, ING2, OXA1L, MTMR14, KCNC3, MED31, PDGFC,
P2RY12, AKT1S1, ESM1, SART3, ARPIN, DPP4, CYP4Z1, KIF20A, UTP25, SLC4A4, FOS, ARL5B, PLPP1, AKAP12, TACC1, MUC17, SLC25A3, PSMD5, SMARCC1, ELMOD3, RNASE1, RLIM, PRPSAP1, ZW10, PLEKHM3,
SUPT16H, SUB1, SLC9A4, MON2, NR2C2, NOS2, PPP4R1, TES, NCLN, ACACA, CCN2, PHF20, GTF2B, RPS27, FKBP5, SPDEF, PLS3, CXCL10, NRP1, WDR82, IL36G, CAMLG, PRLR, UBE2G1, ADI1,
ZNF776, PPP1R8, TCERG1, GTF2I, MGST1, LMO4, NOG, MSX1, SUMO1, NR1I2, PAK1IP1, SYNCRIP, SLIRP, ABI1, ZNG1A, ZNF879, ZNF746, PFDN4, LRFN4, CORO7, SRPX, UBE2T, VIP, FARS2, ZWILCH,
PPP1R3F, MATR3, PLTP, CENPK, PRSS50

Gene list: epithelium
A membranous cellular tissue that covers a free surface or lines a tube or cavity of an animal body and serves especially to enclose and protect the other parts of the body, to produce secretions and excretions, and to function in assimilation. (BRENDA Tissue and Enzyme Source Ontology, BTO_0000416)
